ABplaaapap
Caenorhabditis elegans, WormBase anatomy annotations

Embryonic cell of pedigree ABplaaapap, precursor of hyp5 syncytium.

Identifier: WBbt:0005911
Parent terms: is a embryonic cell

Genes expressed here (5):
- egl-18 (Putative transcription factor egl-18): WBPaper00004833
- elt-6 (Transcription factor elt-6): WBPaper00004833
- hcp-3 (Histone H3-like centromeric protein hcp-3): uncertain, WBPaper00005281
- ten-1 (EGF-like domain-containing protein;Teneurin-1;Tox-GHH domain-containing protein): WBPaper00025239
- zip-8 (bZIP transcription factor 8): WBPaper00040986
